Organism: Homo sapiens
Source: Enrichr library PFOCR Pathways 2023
Set type: genes read from a pathway figure of a published paper
Resource: https://pfocr.wikipathways.org/

Genes (17):
- MST1 (macrophage stimulating 1)
- HES1 (hes family bHLH transcription factor 1)
- CCN1 (cellular communication network factor 1)
- SUFU (SUFU negative regulator of hedgehog signaling)
- HHIP (hedgehog interacting protein)
- EGF (epidermal growth factor)
- SMO (smoothened, frizzled class receptor)
- GLI1 (GLI family zinc finger 1)
- LATS1 (large tumor suppressor kinase 1)
- MTOR (mechanistic target of rapamycin kinase)
- TNF (tumor necrosis factor)
- TAFAZZIN (tafazzin, phospholipid-lysophospholipid transacylase)
- HEY1 (hes related family bHLH transcription factor with YRPW motif 1)
- CCN2 (cellular communication network factor 2)
- CAT (catalase)
- LPA (lipoprotein(a))
- LATS2 (large tumor suppressor kinase 2)

Set: PMC5962346 F1
Study: PMC5962346
